microRNA set: SAP30L
Species: Homo sapiens
Database: miEAA, NPInter mature

microRNAs (48):
- hsa-miR-100-5p
- hsa-miR-101-3p
- hsa-miR-1182
- hsa-miR-1207-3p
- hsa-miR-1226-3p
- hsa-miR-1256
- hsa-miR-1265
- hsa-miR-1271-5p
- hsa-miR-132-3p
- hsa-miR-142-3p
- hsa-miR-144-3p
- hsa-miR-145-3p
- hsa-miR-150-3p
- hsa-miR-155-3p
- hsa-miR-15a-3p
- hsa-miR-182-3p
- hsa-miR-185-3p
- hsa-miR-193a-3p
- hsa-miR-193b-3p
- hsa-miR-196a-3p
- hsa-miR-196b-3p
- hsa-miR-199a-5p
- hsa-miR-199b-5p
- hsa-miR-212-5p
- hsa-miR-224-3p
- hsa-miR-23a-3p
- hsa-miR-23b-3p
- hsa-miR-23c
- hsa-miR-300
- hsa-miR-3116
- hsa-miR-3120-3p
- hsa-miR-3129-5p
- hsa-miR-3176
- hsa-miR-32-3p
- hsa-miR-335-3p
- hsa-miR-361-3p
- hsa-miR-381-3p
- hsa-miR-421
- hsa-miR-4261
- hsa-miR-4306
- hsa-miR-432-3p
- hsa-miR-450b-3p
- hsa-miR-513a-3p
- hsa-miR-5195-3p
- hsa-miR-7-2-3p
- hsa-miR-744-3p
- hsa-miR-891b
- hsa-miR-96-3p
